HP_FOAM_CELLS
Homo sapiens, MSigDB 2026.2.Hs, Human Phenotype Ontology

Foam cells. The presence of foam cells, a type of macrophage that localizes to fatty deposits on blood vessel walls, where they ingest low-density lipoproteins and become laden with lipids, giving them a foamy appearance. [https://orcid.org/0000-0002-0736-9199]

Exact source: HP:0003651

Members (17):
APOE ASAH1 CSF2RA CSF2RB GLB1 HLA-DRB1 LAMB2 LCAT LIPA NEU1 NPC1 NPC2 NSDHL PIK3CG RBSN SC5D SMPD1
